Disease: Autosomal dominant Charcot-Marie-Tooth disease type 2V
Species: Homo sapiens
Database: Orphanet rare diseases and associated genes
Description: A rare, axonal hereditary motor and sensory neuropathy characterized by adult onset of recurrent pain in legs with or without cramps, progressive loss of deep tendon reflexes and vibration sense, paresthesias in the feet and later in the hands. Patients often experience sleep disturbances and mild sensory ataxia.
Identifier: ORPHA:447964
Parent terms: is a Autosomal dominant Charcot-Marie-Tooth disease type 2

Associated genes (1):
- NAGLU (N-acetyl-alpha-glucosaminidase): disease-causing germline mutation(s), PMID:25818867
